GABPA
Homo sapiens, Harmonizome dataset JASPAR Predicted Human Transcription Factor Targets 2025

GA binding protein transcription factor, alpha subunit 60kDa. This gene encodes one of three GA-binding protein transcription factor subunits which functions as a DNA-binding subunit. Since this subunit shares identity with a subunit encoding the nuclear respiratory factor 2 gene, it is likely involved in activation of cytochrome oxidase expression and nuclear control of mitochondrial function. This subunit also shares identity with a subunit constituting the transcription factor E4TF1, responsible for expression of the adenovirus E4 gene. Because of its chromosomal localization and ability to form heterodimers with other polypeptides, this gene may play a role in the Down Syndrome phenotype. Two transcript variants encoding the same protein have been found for this gene. [provided by RefSeq, Oct 2010] (NCBI Entrez Gene Database, 2551)

Link: https://ncbi.nlm.nih.gov/gene/2551
Set type: transcription factor
Association: target gene-transcription factor associations predicted using known transcription factor binding site motifs
Measurement: association by computational motif search

Genes (2500):
SLC39A13-AS1, PRR20E, H4C15, H3C7, ZNHIT6, CEBPE, BSPH1, EOLA1, SBSN, CHD9NB, ENTHD1, PTGIR, CX3CR1, RNF141, TCF7L2, KCNA2, SLC67A1, AIF1, PROC, ARFGEF2, PSG8, NPHP4, KRTAP5-11, NT5C1B-RDH14, IZUMO1R,
GPR35, MPZ, MLKL, SH2B3, PLEKHA4, ZNF197, TSPAN32, ZBED1, DHRSX, HRNR, PRSS58, LY75-CD302, BOLA2B, DUSP13B, RARRES2, CHTF8, DERPC, SYT14, GYPE, NPIPA2, RGS9BP, BEX2, VCY, RTN1, NAGLU,
ZNF395, CENPX, HDDC2, ETV3L, PPME1, FBXO36, MPG, GALNT18, CLDN7, SYNGAP1, DISC1, BCL11B, LZTS1, NPRL2, DDX56, SLC15A3, CXXC1, CPA4, NSFL1C, PCDHB11, MTMR9, CEACAM8, CD28, BBC3, KRTAP10-12,
ADAMTS4, CCNH, UBE2Z, H2AC11, UQCRH, TSPY10, MRI1, ZNF274, NTNG2, NAT8, ARHGAP31, OSBPL9, S100A9, C2CD3, ABHD17C, KCNN4, HLA-DQB2, SLCO1B1, UNC93B1, INHBE, EXOSC7, AGAP2, PRPF4, CDC26, DPEP2,
OR10AG1, ANGPTL4, SAXO5, TNNI3, KRT18, TMEM33, SPANXA2, CYB561D2, SPNS1, CNKSR3, ARHGAP18, DDX18, TANK, MT2A, BRIP1, KAZN, MMP1, KIAA1614, LMNB2, RHOBTB3, ALS2CL, NDUFA2, RUMY1, NDRG1, TMEM87B,
MTFR1L, SND1, TELO2, LAMA4, P4HA2, PPP1R37, SOX10, FAM167B, SLC38A1, RACK1, GSTM1, GSTM5, NCAPG, ARHGEF35, SEPTIN9, H2BC4, MAN2A1, CNDP1, PHLDB1, SNX32, ADCY6, SERPINB11, NPFF, LGALS7B, IFITM10,
PIH1D2, ASPN, ACOD1, ANGPT4, CDC7, ZNF384, DCAF4L1, MAPK13, SEC14L1, ZNF223, PRSS36, ZFPM1, TSFM, PGM2, APELA, PRDX5, FAM9A, SLC27A3, CHAMP1, CPNE6, LLGL1, CXCR2, N4BP1, GAK, WARS1,
ZNF547, ABI3, TXN2, SLC16A13, YME1L1, KLHDC4, MRGPRX2, SAA2, KYAT1, MOGAT3, FOLR2, SPIN2B, DAXX, MOGAT1, CLEC1B, POLR1B, ZNF648, GRID2, SLC25A37, VPS52, RPS18, SLC25A5, NARS1, GLMN, TINF2,
KLHL22, MSMP, HAX1, POLGARF, SELENOP, TPPP2, APOBEC2, SYN3, INA, WFDC2, VIPR1, APOL6, TMC8, CXCL10, CD300C, SERPINB7, ZNF71, NUDT5, PLXNA2, GFRA4, SPNS3, CCDC198, NUDT16, OR8B8, ISX,
YWHAB, MMP26, MLXIPL, SPANXN2, CDY2B, FBXW4, EIF4E3, CGB2, MRPL41, CCDC169-SOHLH2, ACE2, LGALS9C, CCL21, PLIN4, MRPS35, ASB11, ALKBH3, STXBP1, KIF1A, LRIG3, BLID, ARAP1, SIX6, TLL1, SEPTIN11,
ZBTB6, CD247, DMTF1, NDUFAB1, MMAB, TSC22D3, CAGE1, FIBP, ORC4, OXCT2, SLC12A4, CDY1B, XCR1, SCAF8, PLPP3, CD200R1, PSORS1C1, COL9A2, RSKR, STRADA, PNPLA1, ARMCX5-GPRASP2, NSUN5, ARL2BP, LTBR,
SPACA6, PSG3, PLSCR1, TMEM63C, SPANXA1, SCRT1, TAF11L7, ASB8, DCC, SPMIP6, AVPR2, DAAM2-AS1, GPRC5B, PTGES2, PDZD2, GZMA, TEX26, SPEF2, NKAPD1, NPIPA3, ST6GAL1, WDR33, LGALS12, TTC6, CD19,
AKT1, DUSP9, NECAP1, SLC2A5, IGFBPL1, RIMBP2, TRAF3IP3, KRT37, NRIP3, ALG10B, HCLS1, SCGB1C2, NCR1, TTC14, POLR2J3, PAQR7, SIGLEC7, KNTC1, TLR4, NUP35, SH2D1B, RPL34, RGL4, PDZK1IP1, SLC44A3,
CCDC88B, WDR25, KRTAP9-6, ITGB2, RLN2, SMYD4, EPN3, OR10J4, SREK1, GATC, TRIAP1, TWF2, LAMP1, MUCL1, CARD16, RLN1, TAGAP, MED12, MRPS34, ABI1, NGEF, ZKSCAN5, RBAK-RBAKDN, SCYL1, SHROOM3,
ADGRF1, SLC25A21, HINT1, FRMD4B, FAM241B, ZBTB48, TRAF1, PECR, OR6B3, SLC49A3, HHLA2, FXYD2, GBX1, PIGQ, NHLRC4, CDH17, PATZ1, CPXM1, HSPA1A, DSCAML1, VGLL1, PPP2R3C, ZMYND8, PLS3, SERPINI1,
PDCD10, GNRH2, ZNF239, ARHGAP40, USP32, ARMC10, CARD9, SBDS, PLOD2, SERTAD3, TMEM176B, CFAP97D1, RBMXL3, MRC1, SLC25A15, GNGT2, PRDM5, TSEN2, CYP19A1, HS3ST3B1, LEMD1, OR51T1, SERPINA10, PMF1-BGLAP, OASL,
GPR84, WNT5A, ATG3, ST3GAL4, SMIM11, SSPN, PNKD, FBXO9, LYPD6, TIPE3, CXXC5, FAM9C, TLX1, AP1G2, ATXN7, TM7SF2, TMEM175, RHOD, AZIN2, SELL, ZCCHC18, CBFA2T3, CCL2, GIMD1, KAT7,
EXOC3L2, CFAP36, HOXA7, CERS6, SMYD2, SPANXN5, RNASEH2A, COL17A1, COL9A1, CLN8, ZNF622, TEAD4, HNRNPU, SUCNR1, PMEL, MYOZ3, NOL6, PLEKHB1, SPIN2A, CTTN, SERPINA9, AFF3, KCTD7, CD6, ZDHHC11,
EME1, POLD4, KLK11, KIF26A, ASB6, DCDC2B, NAIF1, SLC25A25, NCCRP1, HNRNPA1, ZNF787, BPNT1, PRSS53, MUC12, HMGN4, GCN1, CDH11, TSKS, MOV10, FBXW10B, TAFAZZIN, RSL24D1, PRAMEF7, ENKUR, RSPH3,
PTPN6, NCMAP, LILRB2, ANO7, ANK2, SHD, RHBDF2, ZNF442, TRIM21, SPECC1, MAP4K5, HBP1, DNAI1, CD163L1, SELENOM, CDYL, PDLIM2, VPS29, NFATC2, RNF113B, SLC22A14, MAGEH1, COQ8A, CMTM8, DNAJB1,
SH3YL1, ALYREF, LGALS9, MAP4K2, GAL3ST3, MC3R, FXYD6-FXYD2, NAV1, INPP4B, DDX46, NEXMIF, CFAP53, MAMDC4, SMIM7, CHRNB4, PRAMEF19, PRAMEF18, PAFAH1B3, GLRA2, SPOCK3, SLC39A5, DESI2, CSF3R, UPF3B, HJURP,
APOBEC3G, RPAIN, SOAT2, ADHFE1, POLK, CALM2, PKD1, CREB3L4, SLITRK5, IFIT2, CRTC2, OR56A3, LYPLA2, INPP5B, CORO2B, MBD5, TRIM42, SCARF1, MYH11, OR5BS1, DNAAF11, OR4F17, IL11, FAM81B, MYH7,
PRKAA2, MZF1, PSTK, MRM1, LRG1, TMEM234, CCDC125, SRRM5, PGAP3, ETF1, ACOX2, DLGAP3, OR7E24, CACNA1S, SP8, NINJ2, KRTAP10-11, KRT1, MIPEP, TNFSF12-TNFSF13, WASF1, CDC40, ACAP3, LRP5, MYL7,
HIPK3, RABL2A, KLK6, KDM3B, PRSS51, KAT2A, SAMD12, TSTD1, TCEAL6, UTP23, GUCA1ANB-GUCA1A, KIRREL1, PRAC2, FGF6, EIF4A3, REXO5, RILPL2, RIT2, PPP1R9B, GPR6, KCNJ3, PLXNB3, CEACAM7, NR1H3, CXCR6,
UBN1, CREBRF, MTIF2, GHRHR, CYP2W1, PARP2, UBL4A, MEGF11, BTNL8, BAG1, CLEC4E, OR4M2B, SAP30L, TRIM5, WASF2, OR2V2, CCM2, FOXR2, AZGP1, ESS2, SRGAP2, IL21R, OVCH1, ASPA, TMEM184B,
DAB2IP, ZFP14, CST3, RIC8A, PLCD4, ISLR2, GABRQ, KLK5, KRT12, TSPYL1, BIRC7, CST2, NRDC, DCAF16, SCAF11, ARTN, ABO, RELT, ZNF677, FGL2, COPS9, YPEL3, PRAC1, NRXN3, SULT1C4,
MAZ, ZNF683, USP50, LVRN, PSMC6, KRT2, VWA1, HERC3, MAP3K20, RHD, TENT5A, SACK1B, KEL, ZP4, TAF1, ERLN, SERPINA2, SLC25A6, ADH1B, RBFOX1, ARMCX2, TMEM70, CEACAM21, H3C13, GPR27,
NR1D1, AK8, DPEP3, SEL1L3, KCNB1, TBC1D4, LYNX1, LYNX1-SLURP2, ASCL1, KRT38, ZNF45, RALY, ZBTB42, CTBP1, TMEM62, CSRNP1, SMG5, TMEM79, DUSP10, NCBP3, IER2, STX10, SUMO2, CCDC6, ZNF83,
GNL2, GORASP2, FABP5, RNF14, BMP4, TSSC4, LRP10, ARHGAP30, IL17REL, NLRC3, TIMMDC1, ARHGAP1, SPAG17, SECISBP2, SUPT6H, SLC48A1, ZNF512, PEX11A, WDR93, DMBT1, GPR21, CLEC5A, BLNK, ZNF229, SEMA4C,
CD69, PABPC4L, CSF1R, PPP1R11, BCAT1, IFT80, RNASEH1, PHYH, IL18RAP, FYTTD1, GOLPH3L, ARPP19, ATP1A4, ACTMAP, SACK1A, CD63, RORC, FARSB, RRAGB, SNRPD2, ZNF800, SMIM38, OPRD1, POLR1H, SCOC,
FCN3, NLRP2B, DELE1, TAF1L, ATP2A1, FERMT3, DEAF1, SERPINB5, NOX4, CEBPZ, TSPAN12, SPG11, AOC2, HPSE, CCL27, FSHR, NAA50, ATP6V1A, TFR2, PLGLB2, VBP1, RNASE1, DNAJC10, AREG, FAM111A,
ZNF112, DAND5, TOMM5, CCAR2, SDHD, TIMM8B, PRR33, RNF138, ZNF513, ARHGDIB, SLC6A20, QPRT, FUT6, TP53RK, SERPINA12, SRXN1, SDF2, PRSS23, LAD1, VPS33B, OR51E2, OR51C1, TNFSF4, ZNF205, TFCP2,
CTAG1A, TMTC1, LIPE, SIRT6, ANKRD24, YIPF4, BAG4, ZNF497, SUPT4H1, LRIG1, DTWD1, FAM227B, OR6N1, MAGEB1, BDH2, TYW5, RSRC2, ARHGAP9, AGPAT4, B3GNT2, PRKAR1B, CLHC1, AMPD2, NLRP9, BUB1B-PAK6,
NXPE3, TRMT1L, TNFRSF6B, IL36A, POU2F2, ITLN2, UBE2M, IRF2BPL, DIDO1, PROM1, POLR3H, KLC1, HBS1L, TIFA, MIOS, FZD10, RNASE12, SLCO3A1, RIPPLY1, CGGBP1, RNF144B, CYREN, CSRNP2, PAX3, RNF168,
PIDD1, CNTN6, ITPR2, MSANTD3-TMEFF1, ARF3, SIPA1L2, FAM174C, ASZ1, MAP3K1, LHFPL6, BPI, SLAMF1, POGLUT3, TREX1, TCEA3, GATA6, PPIP5K1, KLHDC3, SIGLEC9, LCE3B, FREM1, EGFLAM, MRPS25, MROH2A, SCN3A,
ABCB4, SRFBP1, SLC5A12, CYP17A1, COPA, TLCD3A, CYP4A11, H2BC12L, CLEC20A, ZFP64, CD58, SPRR2B, RUMY2, KCNH8, SCAMP3, CDPF1, LAIR1, LIMK1, KRTAP9-7, SEC61A1, MGLL, LRFN5, TMOD4, PACC1, STAT6,
GSDMC, MRPL24, GPR37L1, STYX, CHD4, H3-3A, NLRP3, GPATCH2, SPATA17, HOPX, NNMT, OR6A2, ASB7, ELMOD2, PSMC3, SMU1, LTA, OR2T5, TXNDC16, NUDT12, TLR9, BMP2K, PLG, ZNF888, TMEM269,
ZBED2, C1QTNF1, TM4SF5, SEH1L, CALHM3, TMEM270, XKR6, PPP4R3B, FAM90A23, FAM90A7, FAM90A12, FAM90A11, FAM90A24, FAM90A22, ARL8B, CSMD3, MOB4, ZNF354B, ACAA1, SH3TC2, FNDC7, CSRP1, MOCOS, GLI4, FGF10,
KCTD4, OR1J2, SDR39U1, HDX, HMGA2, CCKAR, RPSA, OR10G9, VEPH1, CCL16, PCDHA13, PPP1R9A, APLP2, TNFSF13, WFDC6, ASIC4, XAGE1A, OSBPL5, PRSS48, POLDIP3, POU2AF3, PTPN23, MEIKIN, APOBEC3B, FAHD2A,
ITM2C, MAD2L1BP, CDCP2, PRR9, IGFBP6, ZNF334, SLC25A26, WIPI1, POLR2C, OR7A10, IQGAP3, JAKMIP2, RIMBP3C, RIMBP3, CRYBB1, ATP5PB, SPRR2F, NRAS, TNFRSF10D, PIKFYVE, EPPK1, PSG5, GOT2, ETV6, MAGEC2,
PKD1L1, TPGS1, ESRRB, AP2S1, CD96, GP1BB, RARA, TNXB, DTX1, CBX5, KRT31, NAP1L2, KRTAP11-1, MARK3, ILKAP, STK39, HTR1D, MDGA1, NCR3LG1, CENPN, TRPM8, FAM9B, ACD, OR2M5, CHMP4B,
CRYBB2, CLPSL1, EXTL2, SLC30A7, PIGA, KLF8, CLCF1, WDR17, ACSL1, MOGAT2, SH2D4B, CFAP100, CLEC4M, PI3, TMBIM4, C1D, GDF3, SIMC1, TYR, LRRC3C, CEP63, UBR7, GON7, OXSR1, LRRC45,
MAP1LC3B2, TMEM130, NCF2, HDGFL1, PPP1R17, MUC1, ZNF473, VRK3, FREM2, SEC11A, NTPCR, PTPRJ, TBX18, APOBEC1, BLTP2, SMIM44, SCFD2, CYBA, ATF6B, GUCY2C, RELL1, FBXW12, NDUFS6, ILDR1, ADAMTSL4-AS2,
RAB40AL, DBR1, CAV3, PRDM11, DCTPP1, SERINC5, GALP, VWA5B2, FGFBP1, SELENOH, ANKRA2, OCA2, CBLL2, OR2B11, ANGPTL5, GPAT2, EIF2S1, ENG, CXCL11, SEM1, SLC25A14, OR5AU1, SSH3, EEF1AKMT4-ECE2, PIK3R5,
SERPINC1, TOX3, E2F7, SIGLEC6, CTIF, CASP1, CDC42BPA, CTDSPL, LANCL3, SEC23IP, WTAP, COMMD6, HSPH1, DDX17, KCNE4, ZNF524, HAL, UTS2R, PUM2, LMNTD2, SNRPE, GDA, SPHK1, KIAA0825, KHDRBS1,
SMPD3, GZMB, GPR162, CD101, SHKBP1, SHTN1, ARMH3, KIF23, CAMKK1, DPP8, ADM5, CEP135, PRM3, SAMTOR, MDH1B, FASTKD2, PLXNB1, TAGLN, TIMM10B, ARFIP2, NIBAN2, ZNF550, CYP2C18, FAM110A, KRTAP9-3,
NR2F2, PHF23, TMEM63B, ZNF526, THEMIS, IFNL3, SLC37A3, MYOZ1, RAVER1, AKR1B10, RPP40, PGAP1, USP4, DCK, WDR20, KRIT1, EGFL8, LSM8, KRTAP2-2, HDHD2, UBE2L3, PRKAG1, ENO3, DGKG, HNRNPC,
TAC4, FTSJ3, SCGB1D1, ABCB7, ZNF682, FAM25G, PSG7, ZSWIM6, ANKIB1, UPRT, MRLN, RAP2C, CELA3B, CD300LF, KRTAP9-2, GTF2H3, EIF2B1, CXCR3, FAM133A, SPIN3, ALAS2, CD2, SHOX2, CHRFAM7A, RAB3C,
KIF5B, TMEM223, MPC1L, CYP3A5, RIPK3, ALDH1A3, CPSF7, CYP11B1, SLC47A2, RIMKLB, CES5A, USP14, TGM3, ACOT6, PSG11, SPINT4, AGER, CDC123, TLE2, KLF7, CBY3, TEP1, TMT1B, VKORC1, CPAMD8,
PIP4K2C, TTF2, PRAM1, RASA4, RASA4B, POMP, NCR3, ANK3, AIF1L, SLC35F4, SLC35B3, IPO4, ECSCR, TMEM37, CISD1, MRPL13, APOL4, UBA5, TSPAN6, GPN1, MRAP2, RGPD1, MED10, RAPGEFL1, SIGLEC14,
SIGLEC5, CLNK, MDH2, ZNF785, CNPPD1, ZRANB2, HPS1, NEDD1, PCDHB12, ZNF215, SH2B2, CCDC144A, TXNL1, WDR7, PRPF38B, DTD1, LOXHD1, PRRT2, LYPD5, LONP1, ZNF444, PCDHGB7, DSPP, CNOT7, TNFRSF17,
DDX23, KRT9, PRM2, CDIPT, SPOUT1, BANP, CCDC169, CDK19, ASXL2, NHLRC1, RABIF, SPATA16, CDV3, TYK2, SMIM29, RNFT1-DT, CWC25, ARHGDIA, MASTL, MRPS23, LTN1, MPP4, TRIM51G, CD34, IGSF9,
CLUL1, STH, TEX51, MMP14, CXCL8, KLF17, ZBTB26, HES2, CMC4, KDSR-DT, ZNF148, EXOC1, ZNF598, NPW, TREM1, GRIA1, KLHL23, POLR2H, PDS5B, LAMTOR1, TOMT, MERTK, TGFBRAP1, ING4, GDI2,
PLEK, GRAP, AIMP1, A3GALT2, BET1L, SLC51A, ZDHHC19, STXBP3, ALOX5AP, CCT3, TMTC4, B4GALT2, ZNF707, RANBP3L, GPR146, VSX2, FOXA3, NPIPA8, BLCAP, UBA2, PIGR, GKN1, ABCA7, ADIPOQ, LUZP1,
ZNF654, STN1, PEX7, NPY4R2, VDAC3, URM1, ATN1, SLC10A1, KCTD3, TGM1, TM7SF3, FCER2, MX2, MUC16, GHR, PTGER2, USP15, CCL28, ZNF587B, COL1A1, CLCA2, KCNJ15, MYOC, CYP27C1, ZFP92,
SH3BP2, KCNIP1, LAYN, IGLL5, ESX1, BSCL2, FAT2, NANOS3, PER2, BLK, ANKRD34C, HSD17B14, PPP1R14C, KPNA3, GJD3, GDPD5, PTGDR2, UQCC3, WDR72, ANKFY1, CUBN, APEX2, WDR73, TTC9C, HNRNPUL2,
TUBB6, ZFP36, MBD1, MIURF, KLC4, HIGD2B, BBS4, KTN1, OSBPL11, SYPL1, TRIML2, H2AC4, CDRT15, JRK, PVALB, CYP4V2, HHIPL2, MARCHF9, UQCR10, MMACHC, ETV3, SLC35A5, LINGO2, AP1S3, CEACAM1,
PDE12, ACSS2, LRIF1, SUSD2, KRTAP3-1, STYXL1, LIN7A, DSE, LRATD2, MAGOHB, HSD11B1, PLPPR3, PRNP, CTC1, C2CD4B, PDE6H, DRC8, ACP2, HMCES, NTHL1, HMX3, CYP24A1, PABPN1L, TTC5, ANKRD17,
CATSPER2, FGF13, RNPS1, IFNGR1, EIF3H, SMC4, TIMP4, PPIL3, HTR3B, OR4D6, SFMBT2, ZSCAN29, OAZ3, MDK, SFTPA2, MUCL3, ACOX1, CNPY4, CHST14, SNX4, ZMAT5, ITGAE, NAP1L1, SLC9A1, CRACR2A,
RAD51AP2, DDTL, TBC1D15, AKR1C3, CYP2A13, MREG, MCTP1, ETNPPL, ANKRD12, GCFC2, DTNB, DEFB131B, SMG9, KBTBD4, NPHS2, DYNC2I2, POLR2D, HDAC6, WDFY3, GLRX5, NLRP4, TM4SF1, UBL7, SRSF8, LMBR1,
STK16, GLB1L, TMEM222, EXO1, PTPN7, PSG9, PIGM, ERCC6L2, MUS81, FAM236C, BRD10, MPP3, TMEM87A, TRIM49C, GPR161, SCO1, CCDC149, AKAP10, WNT5B, DLX3, OR1D2, OR51A2, SH2D5, PFDN5, TCEAL5,
ELOC, AMOTL1, SEC14L2, BSDC1, DEFB131A, TRIM49B, CEP112, NPTN, PKN1, SPDYE4, SCO2, GALNT17, VPS72, STT3A, ALDH3A1, FBXO44, ETS1, MTA3, COA7, IRF3, STMND1, PPIL4, HSD3B7, IBA57, ARPC4-TTLL3,
NAP1L5, ANP32E, FLRT2, GSK3B, VSIG4, TMPO, A4GALT, WFIKKN2, TMEM131L, MRPL51, HTRA3, KCNG4, HNF4G, CYP3A7-CYP3A51P, KRT85, USP49, ANKRD13D, HSPD1, ANXA1, FTL, DBN1, RIMOC1, JHY, KLF1, PCDHGA8,
GRWD1, ENHO, ATAD2B, PRKRA, PJVK, EVA1B, SRSF4, KMT2B, CRADD, PIK3R4, OR4C11, PDCD6, ZNF35, CLEC10A, RGS5, MARK2, TBX21, ZFC3H1, ALDH16A1, SH2D3C, CACNA2D4, NCLN, ETV1, HPS5, PSMC5,
ZKSCAN4, CPXM2, OLFM3, SPHK2, RPL18, TMEM71, GUCY1B1, HDGFL2, PAPOLA, INCENP, CASP4, TMIGD2, PFKFB4, CCR1, TMC4, NDUFAF7, PSG2, OR2B6, CIRBP, PKIB, SERINC1, AVIL, TMCO4, KIF18B, BMP10,
ANKFN1, ADCY8, ZNF646, SLC35G2, AP2A2, TMEM43, RPL5, PRR23A, MRPS22, DCLRE1C, ANKRD6, FSD2, NFIL3, EIF2S2, SPRR2D, DNAAF3, IL17RD, TMEM272, LRRC70, HPCAL1, ORAI3, CABP5, METRN, GM2A, BFAR,
RABEP2, ATAT1, PTPN18, JDP2, TAB2, EME2, METTL4, NDC80, FOXO3B, PARP4, DCUN1D3, ERI2, CCDC43, PGAM4, NSMCE1, LDB3, FAM181A, CTSL, FHAD1, ITGAD, ZC3H12D, DOK2, LSM1, DCSTAMP, WDR13,
ZNF561, EMILIN1, ISY1-RAB43, SCLY, B3GALNT1, ZNF749, ANKRD2, ARHGAP27, LYPLAL1, AGAP3, PPIL1, OR6C6, ANKS6, FRA10AC1, BHLHE22, VAMP7, TRPT1, COX7B2, SP3, CCL19, AFM, MUC21, BPIFB6, TRPM6, MESD,
APH1A, RHBDL2, TBC1D8, CNOT11, OR2G2, BCL2A1, PCOLCE, HSPA1L, EXOC7, ALPK3, GMIP, SLC35H1, PIK3CG, ERICH4, COX5B, CSNK1D, RNASE7, USP43, DNAH8, OR2B2, COMP, PLCL1, TAPBPL, CHID1, ACO1,
NFATC3, EDRF1, SMIM18, SAR1B, TLE5, OR2T2, SLC38A9, SP6, EMC8, OR6V1, MYO15A, CACNG7, RASSF10, OR5M1, SZT2, MED8, KRTAP2-3, STAT5A, WDR41, MAGEB5, SRMS, GLYATL3, OVCA2, PRR23C, DMAP1,
ACAD9, GALNT15, SLC30A10, NLRP6, SLFN12L, TEF, TARS2, SLC39A11, P2RY8, NIPAL2, FAM168B, MGAT4A, EVC2, ERP29, FKBP1C, COX6A1, ATF7IP2, FANCC, ZNF311, ST3GAL1, FNTA, PAX6, TAOK3, PBXIP1, FAM186B,
PM20D1, CBLN3, CTDNEP1, KRT76, IL23R, KTI12, HGFAC, CCDC89, ACCSL, DEFB118, GPR148, UBE2N, DDRGK1, PAPOLB, TCP11X2, ERBB2, ZNF705A, P2RY10, KRTAP12-3, ZWINT, MRPL37, MISP, ZNF485, DND1, OR5AR1,
STON1, SNAI1, UBASH3A, DNM1, ITGAL, BCAS2, MANF, TTLL10, TMPRSS9, NUMB, SMTNL2, CSN1S1, VWA3B, LCE1B, PPP1R16B, KRTAP20-4, POTEF, CCL4, LDB2, MMP8, LYPLA1, SYT1, ZNF263, KDELR3, OR10H2,
LENG8, TTC36, CYSTM1, SRARP, ITGAX, FYB2, NADK, KLHL2, ACACB, SEBOX, RAPGEF3, PLIN1, TXK, RGS18, CADM2, ZNF778, ZNF761, ACBD3, PAPPA2, NFASC, XRCC2, SYDE1, EIF3G, TIGD1, EIF4E2,
DUS2, ZIM3, CYP2S1, CLEC12B, TSLIG1, RBBP4, MEAK7, CASP2, EFS, SECTM1, GFI1, GK3, RAB25, SEPTIN6, OPCML, SSTR2, MRGPRX1, NEURL1B, RSPRY1, PSME3IP1, ATOSA, TRIM44, ENOX2, LAIR2, AGTRAP,
GLB1L3, GAGE12B, YES1, ABCA12, RCCD1, IL18BP, SLC16A3, PCSK5, YIPF2, TIMM29, SNX11, TGIF1, YTHDC1, BMF, HNRNPCL4, CABCOCO1, PTK2B, PRR23B, SERP2, ZNF454, IFT46, NOL8, NDFIP1, C1QTNF5, KCTD10,
UBE3B, NSG1, SNRPB, ZMYND15, DUSP29, AMT, AFF2, MRPS18B, ZMYM1, PRRG2, S100P, LCP2, VCX2, ZNF443, THOC7, KRTAP5-3, CHPF, TMEM198, TUFM, SCD, ABCC11, C1RL, LZTFL1, EPHA2, SYF2,
NT5DC4, CPNE1, ZNF674, MYG1, LAX1, CAPN11, TMEM81, EIF4EBP3, SOCS2, EPS8, MCHR2, ARHGEF4, PILRB, DUXA, PRR15, CD47, KNOP1, OR10G4, ELOVL1, OR6Q1, DLAT, CCDC174, MC1R, CCDC80, IPCEF1,
TIPE1, HDAC8, SYNDIG1, SULT2A1, WDR82, ALDH1A2, USP51, ANKEF1, MRPL3, FERMT1, SEMA3E, PDE6A, FGFR4, TBL1XR1, ZNF217, HOXA9, RAB29, AK2, CCNI, ATP2B3, ZNF583, PCDHGA4, CENPE, GSTT2, MELK,
DPYSL2, PNMA2, IL2RB, SRSF9, CDKL4, ZSCAN5C, LNPEP, TAF7L, ZBTB10, KLKB1, CD8B2, ZNF383, ZNF585B, OR4S1, IRAG2, ZNF862, SIAH1, ZNF221, SPANXN4, UGT1A6, ZNF831, CARD8, TIMM10, C1QTNF6, ORAI1,
ZNF684, ARFGEF1, ZMPSTE24, NLGN3, ZFYVE19, NIBAN1, ADH7, ATXN1, PTPRR, CHIT1, NPIPA5, OCIAD2, KIAA1671, TRPC3, RPL32, CATSPER3, DEF6, MPL, TIE1, TTC1, FOXJ1, CTAG2, ATP1A3, ATP6V1D, TEKT4,
FSCB, UTP15, NLRP12, SLC9A2, KICS2, ZPBP, GAR1, TECPR1, TBC1D28, RGPD4, LTB4R, CIDEB, MKX, IL25, OR11L1, SDR9C7, ERICH3, DACT1, TMEM182, SLC67A2, EGR1, TMEM125, ZNF226, EVI2A, SLF1,
GBGT1, NAGA, FMO5, ADGRG5, NANOS1, IKZF1, PRPSAP2, OR10J1, CD7, UPF1, STMN2, SLAMF9, RXFP4, KLHL6, SCAF1, YAP1, FAM3D, TAF13, POF1B, BCL3, PCDH18, SSR2, CATSPER4, JTB, ZNF799,
TRIM43, ZNF865, DEFB136, KDR, NR4A1AS, SNX14, ITPK1, OR10A5, MRPS15, GTPBP6, SLC7A7, TTC9, FLT3LG, SLC25A53, RFC4, TSPYL6, FCRL6, MSANTD5, GPR150, CSNK1G2, ZNF599, SEC24D, SEC24B, PRICKLE2, SNAP23,
SLC25A4, PSMC3IP, STXBP5, PANX1, SH3BP5L, TAS2R4, CST9, CHD1, DSN1, LDLR, OR13F1, POLR2I, TIGD7, PPM1L, GRM6, PSMB9, RLBP1, ZNF8, CSTB, MAGED1, LZIC, NMNAT1, ZNF804B, MRPL39, AP1B1,
LRRC8B, THSD7B, B3GALT1, SPMIP5, NDE1, MARF1, CALML4, HAUS7, RBM15, ABCC4, BTBD19, PLAAT1, SLC25A41, CCDC74A, QRICH2, PI16, ZNF184, ZNF486, PNRC2, RD3, SLC22A11, CST1, PLA2G2E, SCGN, HSD17B7,
PDSS2, FBXO32, TRAK1, SHARPIN, COX15, FRAT2, SEPHS2, GPR15LG, TMEM132D, SSRP1, RPL37A, FABP4, EBI3, RNF222, AGL, ZC2HC1B, UCHL3, GAB4, GGPS1, MS4A13, OTULIN, CLN3, UHRF2, GADD45B, MS4A4A,
MSLN, KRT73, PNPO, LMAN2L, ZNF304, TTC23L, ANKRD26, EPB41L1, ZSCAN21, AHCYL2, FHL2, CEP85L, IL24, YBEY, MCM3AP, RHBDL1, WFDC12, RSPH10B, CCDC81, RNF40, NOTCH4, SSTR1, URB2, DHTKD1, CCDC188,
EHD3, CAPN14, TEDC2, MRPS16, SEC22B, NAV3, CAAP1, MMRN2, CAVIN2, H3-3B, ZNF791, EDEM1, USP22, PRKD1, WDR27, CGB5, SRP9, TAMALIN, PLXNB2, PSMB11, UMODL1, OTC, RPGR, PLEKHH1, CHODL,
MED23, ENPP3, DACT3, ARL5C, TBC1D3G, DUT-AS1, DIAPH3, MROH5, EEF1AKMT1, NLRC4, CIITA, SCARA5, HMGB3, S100B, RETN, ITGA1, PELO, FOXM1, TULP3, ARRDC4, RBL1, AMBP, PERM1, OSBPL10, SPDYE6,
SRRM2, TRAPPC2, OFD1, PTPRCAP, PPP2R3A, TMEM50A, RSRP1, UBE2S, FYRD1, SWSAP1, TPSAB1, TMEM225, LINS1, RAB10, TPI1, FABP7, UGT2A3, AGBL5, NECTIN4, LRRC55, TM4SF4, ACKR1, UST, FBXO33, RBKS,
MINDY2, HEATR1, STC2, PGLS, ZNF224, STPG1, QNG1, VARS2, PRR14, PEX19, CCT7, PRADC1, ERC2, RFX4, CHURC1-FNTB, CAP1, RC3H1, ATP4A, TUSC3, TMEM213, ZBTB47, PILRA, GLYAT, UBE2E1, SNF8,
CT45A1, HNRNPK, PABIR1, CDK5R1, FKRP, MIDEAS, TEX54, KRTAP9-1, ANK1, ALDH2, BMP5, NUFIP2, DEK, ZNF284, NCEH1, AKAP14, CNIH3, POLR1F, MYOM3, NFATC4, FEM1C, MALT1, NCOA7, SMPD4, ADCY4,
MT1X, NEU3, LYPD2, SAA4, KCNK3, FYCO1, CLVS1, PTPRB, PFN3, BTN3A2, ATP2A3, ZNF256, MAD1L1, SCN3B, PDE6C, TIAM1, REG1A, ATOSB, ZNF114, SPARCL1, NEUROG2, CPNE5, ERCC4, MUSK, LITAF,
PLEKHS1, INKA1, ETV5, NABP2, TTLL1, GPD1L, CHD1L, CELA3A, XRCC6, MYRF, CNBD1, NXPE1, KCNA10, CPT2, CST4, KANSL1, APOBR, GJB2, SYNJ1, AWAT2, SMPX, TMSB15C, CDC37, SLC45A3, PNMA3,
GBA2, RANBP6, WDR91, SDHAF2, CDC25C, PRSS22, TMEM219, MUC2, ZPR1, MCEMP1, MTMR1, NKAIN3, TOPAZ1, ANGPTL1, SEC14L3, ASCL5, LRP12, IRF2-DT, ADCY7, ZNF165, USP35, GRAMD4, FAM110C, DOCK6, CYB561,
GTPBP2, CRYBA4, RAD52, ERC1, AMDHD2, HJV, UNC5CL, ROM1, RORA, FARP1, SEC24A, MAP3K4, HARS1, NUP210L, SERPINA7, LTBP4, CFH, CCN3, SEC61B, CD79B, GASK1A, TAF11L8, HSD17B6, HGH1, MYBPC2,
TMCO5A, DIPK2B, NXPH2, HBE1, OR51B5, HBG2, SPATA24, IGSF22, CCL23, PYCR2, PLAC1, SNRPD3, DBI, SBF2, FCER1G, RAD51, PPM1M, LY6G6F, TERF2, GFM2, CILP2, TWIST1, ATXN7L3, ARMCX5, LDLRAD2,
ITFG2, CEP85, PROM2, NIPSNAP1, PNRC1, TFAP2D, SH3BGRL3, FARSA, RIPK2, AARD, CIDEC, SNTB1, SDK2, BRD8, KIF20A, CMC1, ZNF181, SH2D3A, IGSF21, DNASE1, SLX4, NFKB2, PHOSPHO2, CFAP210, OXA1L,
TSC2, SIGLEC15, RCHY1, MAPRE2, UBE2V1, APOBEC3D, CHRM4, PPEF1, RSPO3, AIG1, ZBTB9, NPIPA6, NT5C2, PPP2R1A, IL33R, IL18R1, TNFSF11, FLNC, ANKRD37, FAM8A1, ATP6V1G2, TMEM8B, OR51G2, MOGS, GAD2
